regulation of excretion (GO:0044062)
Caenorhabditis elegans, WormEnrichr library GO Biological Process AutoRIF

Set type: genes linked to the term through PubMed papers that mention both

Genes (16):
- AC3.5 (Aminopeptidase;Aminopeptidase-like protein AC3.5)
- anp-1 (Aminopeptidase)
- cyp-35D1 (putative cytochrome P450 cyp-35D1)
- daf-16 (Forkhead box protein O)
- daf-2 (Insulin-like receptor subunit beta;Protein kinase domain-containing protein;receptor protein-tyrosine kinase)
- hif-1 (Hypoxia-inducible factor 1;PAS domain-containing protein)
- K07C5.2 (NADP-dependent oxidoreductase domain-containing protein)
- ltah-1.1 (Aminopeptidase ltah-1.1)
- ltah-1.2 (Peptidase M1 leukotriene A4 hydrolase/aminopeptidase C-terminal domain-containing protein)
- mex-3 (Growth-regulating factor;K Homology domain-containing protein)
- nhr-176 (Nuclear hormone receptor family nhr-176)
- nhx-2 (Na(+)/H(+) exchanger protein 2)
- pept-1 (Peptide transporter family 1)
- pkc-3 (Protein kinase C-like 3)
- slo-1 (BK channel;Calcium-activated potassium channel slo-1)
- Y67D8C.9 (Aminopeptidase)
